# BPAM344

Organism: Homo sapiens
Source: Probes & Drugs

Targets (5):
- GRIA2 (glutamate ionotropic receptor AMPA type subunit 2): biochemical pActivity 6.46; cellular pActivity 6.09
- GRIA4 (glutamate ionotropic receptor AMPA type subunit 4): cellular pActivity 6.56
- GRIA3 (glutamate ionotropic receptor AMPA type subunit 3): cellular pActivity 6.56
- GRIA1 (glutamate ionotropic receptor AMPA type subunit 1): cellular pActivity 6.56
- GRIK2 (glutamate ionotropic receptor kainate type subunit 2): allosteric modulator; biochemical pActivity 4.1
